Gene set: TG(24:1(15Z)/18:1(9Z)/18:3(9Z,12Z,15Z))
Species: Homo sapiens
Database: Harmonizome dataset HMDB Metabolites of Enzymes
Link: http://www.hmdb.ca/metabolites/HMDB52086
Set type: metabolite
Association: protein-metabolite associations by manual literature curation
Measurement: association by literature curation

Genes (34):
APOA1, APOA4, APOA5, APOB, APOC3, APOE, CD36, CEL, CES1, CETP, CPT1A, CPT1B, CPT2, DGAT1, DGAT2, LIPA, LIPC, LIPE, LIPF, LIPG, LPL, MGLL, MOGAT1, MOGAT2, MOGAT3,
MTTP, P4HB, PLB1, PNLIP, PNLIPRP1, PNLIPRP2, PNPLA3, PNPLA4, SLC27A1
